# molybdopterin synthase activity

Organism: Danio rerio
Source: Gene Ontology annotations
Aspect: molecular function
Evidence codes: IEA electronic annotation

Catalysis of the conversion of precursor Z to molybdopterin, the final step in molybdopterin biosynthesis.

Genes annotated directly (1):
- mocs2 (molybdenum cofactor synthesis 2): enables, IEA

Identifier: GO:0030366
Parent terms: is a sulfurtransferase activity
